Relations of Homo sapiens UTRN in MSigDB transcription factor motif sets, through Pathway Commons

UTRN has its expression controlled by FOXD3; FOXJ2; NFIL3; PITX2.